Organism: Xenopus tropicalis
Source: Gene Ontology annotations
Aspect: molecular function
Evidence codes: IBA biological aspect of ancestor; ISS sequence or structural similarity

Genes annotated directly (1):
- trim72 (tripartite motif containing 72, E3 ubiquitin protein ligase): enables, ISS

Genes annotated directly: enables, IBA (19):
- anxa10 (annexin A10)
- plekhn1 (pleckstrin homology domain containing N1)
- anxa13 (annexin A13)
- anxa3 (annexin A3)
- anxa1.3 (annexin A1 gene 3)
- anxa6 (annexin A6)
- anxa2 (annexin A2)
- LOC116409453 (hepatitis A virus cellular receptor 1 homolog)
- havcr1 (hepatitis A virus cellular receptor 1)
- anxa7 (annexin A7)
- anxa5 (annexin A5)
- anxa1.2 (annexin A1 gene 2)
- LOC101732881 (hepatitis A virus cellular receptor 1 homolog)
- anxa1 (annexin A1 gene 1)
- anxa11 (annexin A11)
- anxa9 (annexin A9)
- anxa4 (annexin A4)
- timd4 (T cell immunoglobulin and mucin domain containing 4)
- LOC100488536 (hepatitis A virus cellular receptor 1 homolog)

GO term: phosphatidylserine binding
Binding to phosphatidylserine, a class of glycophospholipids in which a phosphatidyl group is esterified to the hydroxyl group of L-serine.
Identifier: GO:0001786
Parent terms: is a phospholipid binding; is a anion binding; is a modified amino acid binding
